# Unc5b

Organism: Mus musculus
Source: miEAA, miRTarBase mature

microRNAs (8):
mmu-miR-151-3p mmu-miR-5046 mmu-miR-149-5p mmu-miR-5127 mmu-miR-466q mmu-miR-1b-5p mmu-miR-150-5p mmu-miR-24-3p
